# HNRNPDL

Organism: Homo sapiens
Source: miEAA, miRTarBase mature

microRNAs (43):
hsa-miR-3163 hsa-miR-208b-5p hsa-miR-96-5p hsa-miR-6828-5p hsa-miR-195-5p hsa-let-7b-5p hsa-miR-137-3p hsa-miR-3143 hsa-miR-655-5p hsa-miR-377-5p hsa-miR-550a-3-5p hsa-miR-6889-3p hsa-miR-126-5p hsa-miR-550a-5p hsa-miR-8063 hsa-miR-583 hsa-miR-30c-5p hsa-miR-4795-3p hsa-miR-424-5p hsa-miR-15a-5p hsa-miR-203a-3p hsa-miR-98-5p hsa-miR-944 hsa-miR-1271-3p hsa-miR-511-3p
hsa-miR-548p hsa-miR-378a-5p hsa-miR-15b-5p hsa-miR-16-5p hsa-miR-302c-5p hsa-let-7a-5p hsa-miR-339-5p hsa-miR-6086 hsa-miR-497-5p hsa-miR-6838-5p hsa-miR-545-3p hsa-miR-1304-5p hsa-miR-550b-2-5p hsa-miR-3613-3p hsa-miR-4668-3p hsa-miR-208a-5p hsa-miR-4729 hsa-miR-3662
